# Protein geranylgeranyltransferase type III subunits

Organism: Homo sapiens
Source: HGNC gene groups

The prenyltransferase GGTase3 consists of the alpha subunit, PTAR1, and the beta subunit of GGTase2, RABGGTB. GGTase3, geranylgeranylates FBXL2 to allow its localization at cell membranes, where this ubiquitin ligase mediates the polyubiquitylation of membrane-anchored proteins. References: PMID:32128853, PMID:31209342.

Members (2):
- RABGGTB (Rab geranylgeranyltransferase subunit beta)
- PTAR1 (protein prenyltransferase alpha subunit repeat containing 1)

Identifier: HGNC group 3625
Parent terms: subgroup of Protein prenyltransferases
